GO term: iron chaperone activity
Species: Candida albicans SC5314
Database: Gene Ontology annotations
Description: Directly binding to and delivering iron ions to a target protein.
Identifier: GO:0034986
Synonyms: iron carrier activity
Parent terms: is a metallochaperone activity
Aspect: molecular function
Evidence codes: IBA biological aspect of ancestor

Genes annotated directly (1):
- YFH1 (ferroxidase): enables, IBA
